GO term: nucleotide-excision repair
Species: Gallus gallus
Database: Gene Ontology annotations
Description: A DNA repair process in which a small region of the strand surrounding the damage is removed from the DNA helix as an oligonucleotide. The small gap left in the DNA helix is filled in by the sequential action of DNA polymerase and DNA ligase. Nucleotide excision repair recognizes a wide range of substrates, including damage caused by UV irradiation (pyrimidine dimers and 6-4 photoproducts) and chemicals (intrastrand cross-links and bulky adducts).
Identifier: GO:0006289
Synonyms: NER; pyrimidine-dimer repair, DNA damage excision
Parent terms: is a DNA repair
Child terms with annotated genes: nucleotide-excision repair, DNA damage recognition (1); pyrimidine dimer repair by nucleotide-excision repair (1); transcription-coupled nucleotide-excision repair (7); nucleotide-excision repair, preincision complex assembly (1); nucleotide-excision repair, DNA gap filling (5); nucleotide-excision repair involved in interstrand cross-link repair (2)
Aspect: biological process
Evidence codes: IBA biological aspect of ancestor; IEA electronic annotation; ISS sequence or structural similarity

Genes annotated directly (7):
- BRIP1 (BRCA1 interacting protein C-terminal helicase 1): involved in, IBA
- DDB2 (damage specific DNA binding protein 2): involved in, ISS
- NTHL1 (nth like DNA glycosylase 1): involved in, IBA; IEA
- HUS1 (HUS1 checkpoint clamp component): involved in, IBA
- RPA2 (replication protein A2): involved in, IBA; IEA
- RPA1 (replication protein A1): involved in, IBA; IEA
- FANCC (Fanconi anemia complementation group C): involved in, IBA

Genes annotated directly: involved in, IEA (14):
- A0A8V0X4X9
- BRCA2 (BRCA2, DNA repair associated)
- COMMD1 (copper metabolism domain containing 1)
- ERCC3 (ERCC excision repair 3, TFIIH core complex helicase subunit)
- FAN1 (FANCD2/FANCI-associated nuclease 1)
- GTF2H5 (general transcription factor IIH subunit 5)
- MNAT1 (MNAT1, CDK activating kinase assembly factor)
- OGG1 (8-oxoguanine DNA glycosylase)
- POLL (DNA polymerase lambda)
- RAD23A (RAD23 homolog A, nucleotide excision repair protein)
- RAD23B (RAD23 homolog B, nucleotide excision repair protein)
- SIRT1 (sirtuin 1)
- SLX4 (SLX4 structure-specific endonuclease subunit homolog)
- XPA (XPA, DNA damage recognition and repair factor)

Genes annotated directly: involved in, IEA; IBA (6):
A0A8V0X772, ERCC5, GTF2H1, GTF2H2, GTF2H3, XPC

Further genes annotated to more specific terms (12):
POLR2I RBX1 LIG4 ERCC4 POLE POLD1 ELOF1 POLD3 ERCC8 POLK UVSSA ERCC6
